# regulation of exocytosis

Organism: Nakaseomyces glabratus CBS 138
Source: Gene Ontology annotations
Aspect: biological process
Evidence codes: IEA electronic annotation

Any process that modulates the frequency, rate or extent of exocytosis.

Genes annotated directly (1):
- CAGL0F05269g: acts upstream of or within, IEA

Further genes annotated to more specific terms (2):
- CBK1 (serine/threonine protein kinase CBK1)
- CAGL0C02453g

Identifier: GO:0017157
Parent terms: is a regulation of vesicle-mediated transport; is a regulation of secretion by cell
Regulates: regulates exocytosis
Child terms with annotated genes: positive regulation of exocytosis (2)
